Organism: Homo sapiens
Source: Enrichr library BioPlex 2017
Set type: proteins that physically interact with the named protein or belong to its complex
Resource: http://bioplex.hms.harvard.edu/

Genes (18):
NCAPH2, INTS12, VPS8, CIP2A, ATR, PPP4R3B, HOOK2, TBC1D9B, SLC9A6, ALDH3A1, INTS1, STAG2, FANCD2, IPO13, TBC1D15, LTN1, CAND2, XPO4

Set: ALDH3A2
